Organism: Homo sapiens
Source: miEAA, GO Annotations indirect mature

microRNAs (784):
hsa-let-7a-5p, hsa-let-7b-5p, hsa-let-7c-5p, hsa-let-7d-5p, hsa-let-7e-5p, hsa-let-7f-5p, hsa-let-7g-5p, hsa-let-7i-5p, hsa-miR-1-3p, hsa-miR-1-5p, hsa-miR-100-3p, hsa-miR-100-5p, hsa-miR-101-3p, hsa-miR-103a-3p, hsa-miR-106a-5p, hsa-miR-106b-3p, hsa-miR-106b-5p, hsa-miR-107, hsa-miR-10a-5p, hsa-miR-10b-5p, hsa-miR-1183, hsa-miR-1184, hsa-miR-1185-5p, hsa-miR-1199-5p, hsa-miR-1200,
hsa-miR-1205, hsa-miR-1206, hsa-miR-1225-3p, hsa-miR-1226-5p, hsa-miR-1227-3p, hsa-miR-1228-3p, hsa-miR-1229-3p, hsa-miR-122b-5p, hsa-miR-1233-3p, hsa-miR-1236-5p, hsa-miR-1237-3p, hsa-miR-124-3p, hsa-miR-124-5p, hsa-miR-1244, hsa-miR-1245b-3p, hsa-miR-1247-3p, hsa-miR-1249-5p, hsa-miR-1250-3p, hsa-miR-1252-3p, hsa-miR-1253, hsa-miR-1257, hsa-miR-1258, hsa-miR-126-5p, hsa-miR-1260a, hsa-miR-1260b,
hsa-miR-1266-5p, hsa-miR-127-3p, hsa-miR-1273h-5p, hsa-miR-1277-5p, hsa-miR-128-3p, hsa-miR-1285-5p, hsa-miR-1288-5p, hsa-miR-129-5p, hsa-miR-1295a, hsa-miR-1301-3p, hsa-miR-1302, hsa-miR-1304-3p, hsa-miR-1305, hsa-miR-1306-5p, hsa-miR-1307-3p, hsa-miR-130a-3p, hsa-miR-130a-5p, hsa-miR-130b-3p, hsa-miR-132-3p, hsa-miR-134-5p, hsa-miR-1343-3p, hsa-miR-135a-3p, hsa-miR-138-1-3p, hsa-miR-139-5p, hsa-miR-140-3p,
hsa-miR-140-5p, hsa-miR-142-3p, hsa-miR-143-5p, hsa-miR-144-3p, hsa-miR-148a-3p, hsa-miR-148b-3p, hsa-miR-149-3p, hsa-miR-149-5p, hsa-miR-150-5p, hsa-miR-151a-5p, hsa-miR-151b, hsa-miR-153-3p, hsa-miR-153-5p, hsa-miR-155-5p, hsa-miR-15a-3p, hsa-miR-15a-5p, hsa-miR-15b-3p, hsa-miR-15b-5p, hsa-miR-16-2-3p, hsa-miR-16-5p, hsa-miR-17-3p, hsa-miR-17-5p, hsa-miR-181a-5p, hsa-miR-181b-5p, hsa-miR-181c-5p,
hsa-miR-181d-5p, hsa-miR-1827, hsa-miR-183-5p, hsa-miR-185-3p, hsa-miR-185-5p, hsa-miR-186-3p, hsa-miR-186-5p, hsa-miR-188-3p, hsa-miR-18a-3p, hsa-miR-1909-5p, hsa-miR-190a-3p, hsa-miR-1910-3p, hsa-miR-1913, hsa-miR-1915-3p, hsa-miR-192-5p, hsa-miR-193b-3p, hsa-miR-194-5p, hsa-miR-195-3p, hsa-miR-195-5p, hsa-miR-196a-3p, hsa-miR-197-3p, hsa-miR-1976, hsa-miR-199a-3p, hsa-miR-199a-5p, hsa-miR-199b-3p,
hsa-miR-19b-3p, hsa-miR-202-3p, hsa-miR-203b-5p, hsa-miR-205-3p, hsa-miR-20a-5p, hsa-miR-20b-5p, hsa-miR-21-5p, hsa-miR-210-5p, hsa-miR-211-3p, hsa-miR-2110, hsa-miR-2113, hsa-miR-2116-5p, hsa-miR-212-3p, hsa-miR-214-3p, hsa-miR-215-5p, hsa-miR-216a-3p, hsa-miR-216a-5p, hsa-miR-218-5p, hsa-miR-219a-1-3p, hsa-miR-219a-2-3p, hsa-miR-219b-3p, hsa-miR-22-3p, hsa-miR-22-5p, hsa-miR-221-3p, hsa-miR-222-3p,
hsa-miR-223-5p, hsa-miR-2276-3p, hsa-miR-23a-3p, hsa-miR-23a-5p, hsa-miR-23b-3p, hsa-miR-23b-5p, hsa-miR-23c, hsa-miR-24-3p, hsa-miR-2467-3p, hsa-miR-25-3p, hsa-miR-2681-3p, hsa-miR-26a-5p, hsa-miR-26b-5p, hsa-miR-27a-3p, hsa-miR-27b-3p, hsa-miR-28-5p, hsa-miR-297, hsa-miR-29a-3p, hsa-miR-29b-1-5p, hsa-miR-29b-2-5p, hsa-miR-29b-3p, hsa-miR-29c-3p, hsa-miR-301a-3p, hsa-miR-301b-3p, hsa-miR-302a-3p,
hsa-miR-302b-3p, hsa-miR-302c-3p, hsa-miR-302c-5p, hsa-miR-302d-3p, hsa-miR-302e, hsa-miR-302f, hsa-miR-3064-3p, hsa-miR-3065-5p, hsa-miR-30a-3p, hsa-miR-30a-5p, hsa-miR-30b-3p, hsa-miR-30b-5p, hsa-miR-30c-1-3p, hsa-miR-30c-2-3p, hsa-miR-30c-5p, hsa-miR-30d-3p, hsa-miR-30d-5p, hsa-miR-30e-3p, hsa-miR-30e-5p, hsa-miR-3118, hsa-miR-3121-3p, hsa-miR-3122, hsa-miR-3123, hsa-miR-3125, hsa-miR-3128,
hsa-miR-3129-5p, hsa-miR-3131, hsa-miR-3137, hsa-miR-3139, hsa-miR-3144-5p, hsa-miR-3148, hsa-miR-3150a-3p, hsa-miR-3150b-3p, hsa-miR-3151-5p, hsa-miR-3153, hsa-miR-3156-3p, hsa-miR-3158-5p, hsa-miR-3163, hsa-miR-3164, hsa-miR-3165, hsa-miR-3170, hsa-miR-3173-3p, hsa-miR-3178, hsa-miR-3185, hsa-miR-3189-3p, hsa-miR-3190-3p, hsa-miR-3191-3p, hsa-miR-3194-3p, hsa-miR-32-5p, hsa-miR-3200-5p,
hsa-miR-3202, hsa-miR-320a-3p, hsa-miR-323a-3p, hsa-miR-323a-5p, hsa-miR-324-3p, hsa-miR-324-5p, hsa-miR-329-3p, hsa-miR-329-5p, hsa-miR-331-3p, hsa-miR-331-5p, hsa-miR-335-5p, hsa-miR-338-5p, hsa-miR-339-5p, hsa-miR-33a-3p, hsa-miR-342-3p, hsa-miR-342-5p, hsa-miR-34a-3p, hsa-miR-34b-3p, hsa-miR-3529-5p, hsa-miR-3605-5p, hsa-miR-3609, hsa-miR-3612, hsa-miR-3613-3p, hsa-miR-3614-5p, hsa-miR-3617-3p,
hsa-miR-3619-5p, hsa-miR-362-3p, hsa-miR-362-5p, hsa-miR-3620-3p, hsa-miR-3622a-5p, hsa-miR-363-3p, hsa-miR-3646, hsa-miR-3651, hsa-miR-365a-3p, hsa-miR-3662, hsa-miR-3664-3p, hsa-miR-3666, hsa-miR-367-3p, hsa-miR-3672, hsa-miR-3675-5p, hsa-miR-3677-5p, hsa-miR-3679-3p, hsa-miR-3679-5p, hsa-miR-3681-3p, hsa-miR-3689a-3p, hsa-miR-3689b-3p, hsa-miR-3689c, hsa-miR-3689d, hsa-miR-372-3p, hsa-miR-373-3p,
hsa-miR-374a-5p, hsa-miR-374b-5p, hsa-miR-375-3p, hsa-miR-377-3p, hsa-miR-377-5p, hsa-miR-378a-3p, hsa-miR-378c, hsa-miR-379-5p, hsa-miR-3913-5p, hsa-miR-3916, hsa-miR-3919, hsa-miR-3924, hsa-miR-3927-3p, hsa-miR-3928-3p, hsa-miR-3929, hsa-miR-3935, hsa-miR-3940-5p, hsa-miR-3942-3p, hsa-miR-3943, hsa-miR-412-3p, hsa-miR-423-3p, hsa-miR-424-5p, hsa-miR-4252, hsa-miR-4257, hsa-miR-4258,
hsa-miR-4259, hsa-miR-4265, hsa-miR-4267, hsa-miR-4269, hsa-miR-4270, hsa-miR-4271, hsa-miR-4273, hsa-miR-4279, hsa-miR-4283, hsa-miR-4284, hsa-miR-4287, hsa-miR-4289, hsa-miR-4291, hsa-miR-4295, hsa-miR-4296, hsa-miR-4297, hsa-miR-4298, hsa-miR-4301, hsa-miR-4303, hsa-miR-4306, hsa-miR-4307, hsa-miR-4308, hsa-miR-431-5p, hsa-miR-4311, hsa-miR-4312,
hsa-miR-4313, hsa-miR-4322, hsa-miR-4324, hsa-miR-4328, hsa-miR-4330, hsa-miR-4422, hsa-miR-4425, hsa-miR-4428, hsa-miR-4433a-3p, hsa-miR-4433b-5p, hsa-miR-4438, hsa-miR-4441, hsa-miR-4446-5p, hsa-miR-4447, hsa-miR-4450, hsa-miR-4451, hsa-miR-4452, hsa-miR-4455, hsa-miR-4457, hsa-miR-4458, hsa-miR-4460, hsa-miR-4463, hsa-miR-4468, hsa-miR-4469, hsa-miR-4472,
hsa-miR-4474-3p, hsa-miR-4476, hsa-miR-4477a, hsa-miR-4478, hsa-miR-448, hsa-miR-4489, hsa-miR-4494, hsa-miR-4499, hsa-miR-449b-3p, hsa-miR-4500, hsa-miR-4501, hsa-miR-4507, hsa-miR-450a-1-3p, hsa-miR-450a-2-3p, hsa-miR-450b-3p, hsa-miR-4510, hsa-miR-4514, hsa-miR-4518, hsa-miR-451a, hsa-miR-452-5p, hsa-miR-4524a-3p, hsa-miR-4524b-3p, hsa-miR-454-3p, hsa-miR-455-3p, hsa-miR-4635,
hsa-miR-4638-5p, hsa-miR-4644, hsa-miR-4646-3p, hsa-miR-4649-3p, hsa-miR-4650-3p, hsa-miR-4651, hsa-miR-4652-5p, hsa-miR-4653-3p, hsa-miR-4659a-3p, hsa-miR-4659a-5p, hsa-miR-4659b-3p, hsa-miR-4659b-5p, hsa-miR-4662a-5p, hsa-miR-4663, hsa-miR-4664-5p, hsa-miR-4668-5p, hsa-miR-4676-3p, hsa-miR-4677-3p, hsa-miR-4677-5p, hsa-miR-4679, hsa-miR-4680-5p, hsa-miR-4682, hsa-miR-4684-5p, hsa-miR-4685-3p, hsa-miR-4690-5p,
hsa-miR-4692, hsa-miR-4693-3p, hsa-miR-4694-3p, hsa-miR-4699-3p, hsa-miR-4699-5p, hsa-miR-4700-3p, hsa-miR-4701-5p, hsa-miR-4707-3p, hsa-miR-4709-3p, hsa-miR-4709-5p, hsa-miR-4710, hsa-miR-4711-5p, hsa-miR-4713-3p, hsa-miR-4715-3p, hsa-miR-4717-5p, hsa-miR-4722-3p, hsa-miR-4722-5p, hsa-miR-4725-3p, hsa-miR-4726-3p, hsa-miR-4727-3p, hsa-miR-4728-5p, hsa-miR-4731-3p, hsa-miR-4731-5p, hsa-miR-4733-3p, hsa-miR-4738-3p,
hsa-miR-4740-3p, hsa-miR-4755-3p, hsa-miR-4756-3p, hsa-miR-4760-3p, hsa-miR-4764-5p, hsa-miR-4766-5p, hsa-miR-4767, hsa-miR-4768-3p, hsa-miR-4769-3p, hsa-miR-4772-3p, hsa-miR-4778-3p, hsa-miR-4779, hsa-miR-4780, hsa-miR-4783-3p, hsa-miR-4784, hsa-miR-4786-5p, hsa-miR-4793-3p, hsa-miR-4795-3p, hsa-miR-4796-3p, hsa-miR-4801, hsa-miR-4803, hsa-miR-483-3p, hsa-miR-484, hsa-miR-485-3p, hsa-miR-485-5p,
hsa-miR-486-5p, hsa-miR-490-3p, hsa-miR-491-5p, hsa-miR-493-3p, hsa-miR-495-3p, hsa-miR-495-5p, hsa-miR-496, hsa-miR-498-5p, hsa-miR-5001-3p, hsa-miR-5002-5p, hsa-miR-5006-5p, hsa-miR-5009-3p, hsa-miR-500a-3p, hsa-miR-500a-5p, hsa-miR-500b-5p, hsa-miR-5010-3p, hsa-miR-5011-5p, hsa-miR-503-5p, hsa-miR-504-3p, hsa-miR-504-5p, hsa-miR-5047, hsa-miR-505-3p, hsa-miR-508-5p, hsa-miR-5089-5p, hsa-miR-510-5p,
hsa-miR-511-3p, hsa-miR-512-3p, hsa-miR-512-5p, hsa-miR-513c-5p, hsa-miR-514b-5p, hsa-miR-5197-3p, hsa-miR-519d-3p, hsa-miR-520a-3p, hsa-miR-520a-5p, hsa-miR-520b-3p, hsa-miR-520c-3p, hsa-miR-520d-3p, hsa-miR-520e-3p, hsa-miR-525-5p, hsa-miR-526b-3p, hsa-miR-539-3p, hsa-miR-541-3p, hsa-miR-544b, hsa-miR-548ae-3p, hsa-miR-548ah-3p, hsa-miR-548ah-5p, hsa-miR-548aj-3p, hsa-miR-548am-3p, hsa-miR-548an, hsa-miR-548aq-3p,
hsa-miR-548az-5p, hsa-miR-548c-3p, hsa-miR-548g-3p, hsa-miR-548j-3p, hsa-miR-548t-5p, hsa-miR-548v, hsa-miR-548x-3p, hsa-miR-552-5p, hsa-miR-5571-3p, hsa-miR-5571-5p, hsa-miR-5572, hsa-miR-558, hsa-miR-5580-3p, hsa-miR-5581-5p, hsa-miR-5582-3p, hsa-miR-5582-5p, hsa-miR-5584-5p, hsa-miR-5585-3p, hsa-miR-5585-5p, hsa-miR-5586-3p, hsa-miR-5589-5p, hsa-miR-561-3p, hsa-miR-564, hsa-miR-567, hsa-miR-5681a,
hsa-miR-5687, hsa-miR-5688, hsa-miR-5690, hsa-miR-5692a, hsa-miR-5692b, hsa-miR-5692c, hsa-miR-5693, hsa-miR-5694, hsa-miR-5698, hsa-miR-5700, hsa-miR-5702, hsa-miR-5704, hsa-miR-571, hsa-miR-574-5p, hsa-miR-576-3p, hsa-miR-577, hsa-miR-579-3p, hsa-miR-582-5p, hsa-miR-583, hsa-miR-587, hsa-miR-592, hsa-miR-593-3p, hsa-miR-593-5p, hsa-miR-597-3p, hsa-miR-597-5p,
hsa-miR-601, hsa-miR-604, hsa-miR-6072, hsa-miR-6073, hsa-miR-6077, hsa-miR-6079, hsa-miR-608, hsa-miR-6081, hsa-miR-6083, hsa-miR-6086, hsa-miR-609, hsa-miR-611, hsa-miR-6124, hsa-miR-6127, hsa-miR-6129, hsa-miR-6130, hsa-miR-6133, hsa-miR-615-3p, hsa-miR-6165, hsa-miR-619-5p, hsa-miR-623, hsa-miR-624-5p, hsa-miR-627-3p, hsa-miR-627-5p, hsa-miR-629-5p,
hsa-miR-634, hsa-miR-638, hsa-miR-645, hsa-miR-647, hsa-miR-648, hsa-miR-6499-3p, hsa-miR-6499-5p, hsa-miR-650, hsa-miR-6500-3p, hsa-miR-6501-3p, hsa-miR-6504-3p, hsa-miR-6506-5p, hsa-miR-6509-5p, hsa-miR-6510-5p, hsa-miR-6511a-3p, hsa-miR-6511a-5p, hsa-miR-6511b-3p, hsa-miR-6511b-5p, hsa-miR-6512-3p, hsa-miR-6513-5p, hsa-miR-6515-5p, hsa-miR-6516-3p, hsa-miR-6516-5p, hsa-miR-652-3p, hsa-miR-653-3p,
hsa-miR-654-3p, hsa-miR-654-5p, hsa-miR-659-3p, hsa-miR-660-3p, hsa-miR-664a-3p, hsa-miR-664b-3p, hsa-miR-665, hsa-miR-671-3p, hsa-miR-671-5p, hsa-miR-6715b-5p, hsa-miR-6718-5p, hsa-miR-6720-5p, hsa-miR-6727-3p, hsa-miR-6728-5p, hsa-miR-6732-3p, hsa-miR-6733-5p, hsa-miR-6734-5p, hsa-miR-6737-5p, hsa-miR-6739-3p, hsa-miR-6739-5p, hsa-miR-6740-5p, hsa-miR-6741-3p, hsa-miR-6742-3p, hsa-miR-6742-5p, hsa-miR-6746-5p,
hsa-miR-6747-3p, hsa-miR-6747-5p, hsa-miR-6748-5p, hsa-miR-6750-3p, hsa-miR-6750-5p, hsa-miR-6751-3p, hsa-miR-6751-5p, hsa-miR-6752-3p, hsa-miR-6752-5p, hsa-miR-6754-5p, hsa-miR-6756-5p, hsa-miR-6757-5p, hsa-miR-6758-5p, hsa-miR-6759-5p, hsa-miR-676-5p, hsa-miR-6762-3p, hsa-miR-6763-5p, hsa-miR-6764-5p, hsa-miR-6765-3p, hsa-miR-6766-5p, hsa-miR-6767-3p, hsa-miR-6769a-3p, hsa-miR-6769a-5p, hsa-miR-6769b-5p, hsa-miR-6771-5p,
hsa-miR-6772-5p, hsa-miR-6778-3p, hsa-miR-6779-5p, hsa-miR-6780a-5p, hsa-miR-6780b-3p, hsa-miR-6780b-5p, hsa-miR-6783-3p, hsa-miR-6784-3p, hsa-miR-6785-5p, hsa-miR-6788-5p, hsa-miR-6789-3p, hsa-miR-6791-3p, hsa-miR-6793-3p, hsa-miR-6796-3p, hsa-miR-6796-5p, hsa-miR-6797-5p, hsa-miR-6799-5p, hsa-miR-6800-5p, hsa-miR-6801-3p, hsa-miR-6803-5p, hsa-miR-6804-3p, hsa-miR-6804-5p, hsa-miR-6807-5p, hsa-miR-6808-3p, hsa-miR-6808-5p,
hsa-miR-6810-3p, hsa-miR-6810-5p, hsa-miR-6811-5p, hsa-miR-6812-5p, hsa-miR-6814-5p, hsa-miR-6817-3p, hsa-miR-6817-5p, hsa-miR-6818-3p, hsa-miR-6818-5p, hsa-miR-6819-5p, hsa-miR-6820-3p, hsa-miR-6822-5p, hsa-miR-6823-5p, hsa-miR-6825-3p, hsa-miR-6828-5p, hsa-miR-6829-3p, hsa-miR-6831-3p, hsa-miR-6831-5p, hsa-miR-6832-3p, hsa-miR-6832-5p, hsa-miR-6834-5p, hsa-miR-6835-3p, hsa-miR-6835-5p, hsa-miR-6839-3p, hsa-miR-6840-3p,
hsa-miR-6842-5p, hsa-miR-6844, hsa-miR-6845-3p, hsa-miR-6847-5p, hsa-miR-6849-3p, hsa-miR-6851-5p, hsa-miR-6853-3p, hsa-miR-6855-5p, hsa-miR-6856-5p, hsa-miR-6857-5p, hsa-miR-6859-5p, hsa-miR-6862-3p, hsa-miR-6864-3p, hsa-miR-6867-3p, hsa-miR-6867-5p, hsa-miR-6869-5p, hsa-miR-6871-5p, hsa-miR-6873-3p, hsa-miR-6873-5p, hsa-miR-6875-3p, hsa-miR-6876-5p, hsa-miR-6880-5p, hsa-miR-6882-3p, hsa-miR-6882-5p, hsa-miR-6883-5p,
hsa-miR-6884-5p, hsa-miR-6890-3p, hsa-miR-6891-3p, hsa-miR-6891-5p, hsa-miR-6893-5p, hsa-miR-6894-5p, hsa-miR-6895-3p, hsa-miR-7-1-3p, hsa-miR-7-2-3p, hsa-miR-7-5p, hsa-miR-708-3p, hsa-miR-708-5p, hsa-miR-7106-5p, hsa-miR-7110-3p, hsa-miR-7110-5p, hsa-miR-7112-3p, hsa-miR-7113-3p, hsa-miR-7151-3p, hsa-miR-7156-3p, hsa-miR-7156-5p, hsa-miR-7160-5p, hsa-miR-758-3p, hsa-miR-761, hsa-miR-765, hsa-miR-766-3p,
hsa-miR-769-3p, hsa-miR-770-5p, hsa-miR-7703, hsa-miR-7704, hsa-miR-7847-3p, hsa-miR-7854-3p, hsa-miR-7973, hsa-miR-7977, hsa-miR-802, hsa-miR-8055, hsa-miR-8063, hsa-miR-8071, hsa-miR-8078, hsa-miR-8485, hsa-miR-873-3p, hsa-miR-873-5p, hsa-miR-887-5p, hsa-miR-891a-3p, hsa-miR-892c-3p, hsa-miR-9-5p, hsa-miR-922, hsa-miR-924, hsa-miR-92a-1-5p, hsa-miR-92a-2-5p, hsa-miR-92a-3p,
hsa-miR-92b-3p, hsa-miR-93-3p, hsa-miR-93-5p, hsa-miR-940, hsa-miR-944, hsa-miR-9500, hsa-miR-98-5p, hsa-miR-99a-5p, hsa-miR-99b-5p

microRNA set: COPII-coated ER to Golgi transport vesicle (GO:0030134)
